Organism: Homo sapiens
Source: Rat Genome Database disease ontology annotations
Evidence codes: EXP inferred from experiment; IAGP association of genotype and phenotype

Genes annotated directly (2):
- SACS (sacsin molecular chaperone): IAGP from ClinVar PMID:20876471; IAGP from ClinVar PMID:24033266
- MARS2 (methionyl-tRNA synthetase 2, mitochondrial): EXP from CTD; IAGP from ClinVar; IAGP from OMIM; 1 more

Disease: spastic ataxia 3
A spastic ataxia that is characterized by cerebellar ataxia, spasticity, hyperreflexia, urinary urgency and dysarthria, has material basis in homozygous or compound heterozygous complex genomic rearrangements involving the MARS2 gene on chromosome 2q33.
Identifier: DOID:0050942
Synonyms: ARSAL; autosomal recessive spastic ataxia; Autosomal Recessive Spastic Ataxia With Leukoencephalopathy; spastic ataxia 3, autosomal recessive; SPAX3
Parent terms: is a autosomal recessive disease; is a spastic ataxia; is a hereditary spastic paraplegia; is a Leukoencephalopathies
